NLGN2
Homo sapiens, Harmonizome dataset Pathway Commons Protein-Protein Interactions

neuroligin 2. This gene encodes a member of a family of neuronal cell surface proteins. Members of this family may act as splice site-specific ligands for beta-neurexins and may be involved in the formation and remodeling of central nervous system synapses. [provided by RefSeq, Jul 2008] (NCBI Entrez Gene Database, 57555)

Link: http://www.ncbi.nlm.nih.gov/gene/57555
Set type: interacting protein
Association: protein-protein associations from low-throughput or high-throughput protein-protein interaction data
Measurement: association by data aggregation

Genes (8):
NRXN1 NRXN2 DLG2 DLG4 NRXN3 ELAVL1 PATJ DLG3
